Organism: Homo sapiens
Source: miEAA, miRTarBase mature

microRNAs (1):
hsa-miR-320a-3p

microRNA set: NIT2
